Set: Alagille syndrome
Species: Homo sapiens
Database: Enrichr library Rare Diseases AutoRIF ARCHS4 Predictions
Set type: genes associated with a disease
Resource: https://amp.pharm.mssm.edu/geneshot/

Genes (200):
UPF1, NFE2L1, GAA, F7, WDR81, C1R, INF2, CFI, HAO1, NCOR2, PAH, FGL1, C6, APOA5, LAMP1, NR1I2, HPR, ITIH4, SERPINF2, SERPINA1, SELENOP, CDC42BPB, MAPKAPK2, SUPT6H, GLUD1,
NOP9, SLC22A1, F11, HDLBP, ACADVL, LRP1, GPR107, MYO1C, MAT1A, FURIN, POR, C5, SLC38A10, FGA, OAF, LRP5, SPTBN1, SNX33, KNG1, ALDH4A1, RUSF1, UGT1A4, RRBP1, PLXNB2, HPN,
SEC61A1, BOK, SBNO2, ERF, ORM1, SERPIND1, SORBS3, PPARD, C4B, ITIH3, GNS, ZC3H7B, TMEM63B, LAMB2, DAB2IP, PLG, C1RL, GJB1, MGAT4B, KHNYN, CFB, LSS, APLP2, TBC1D2B, SLC2A2,
AKT1, SDF4, TNS2, ACSM5, ZSWIM8, CYP27A1, KIF1C, PLXND1, OTC, NECTIN2, SLC38A3, APOC4-APOC2, UGT2B7, ATRN, IGF2R, SEPTIN9, F2, F9, GAK, C3, MAOB, CERS2, HNF4A, PC, NOMO1,
SPSB1, C2, EPAS1, ADH6, RXRA, A2M, TMT1A, AOX1, MBL2, CPB2, ABCG8, CNOT12, TBC1D9B, ARHGEF10L, TMEM127, NDST1, MTND4P20, ITIH1, SLC4A2, SEC16B, EPS8L2, NID1, ZDHHC5, PXDC1, TGOLN2,
ASGR2, SCAF1, C8A, VTN, HGD, SMG5, AGPAT3, LASP1, TF, SLC39A7, LRP10, FGB, IL13RA1, C4A, C4BPA, AMBP, NUCB1, C1S, OGFR, TJP2, NR1H4, MINK1, SEC16A, C8B, ANGPTL3,
PHRF1, TMBIM1, DPYS, CTNND1, DVL3, TNS3, GRINA, MST1, NUMA1, ANG, NAGLU, COL18A1, AGT, CHMP4B, CD81, EPHX1, DNM2, APOH, ERGIC1, ARHGEF11, VAV2, CYP2C9, P4HB, FTCD, MGAT1,
TPCN1, TTYH3, H6PD, ARHGAP35, MOGS, TAOK2, PTPN23, PCYT2, SLC12A7, SLC39A14, SLCO1B1, SERPINA4, CLPTM1, SLC12A4, ALB, ORM2, PROC, ANO6, APOC1, PLEKHM2, A1CF, SRC, INPPL1, PPP1R12C, MYH9
